# monoamine transport (GO:0015844)

Organism: Rattus norvegicus
Source: miEAA, GO Annotations indirect mature

microRNAs (1):
rno-miR-181a-5p
